abnormal development of notochord
Xenopus laevis, Xenbase phenotype annotations

An abnormal development of the notochord.

Identifier: XPO:0132047

Genes whose perturbation gives this phenotype (4):
- notch1.S (notch 1 receptor S homeolog): mRNA injection PMID:21276789
- zic3.L (Zic family member 3 L homeolog): morpholino injection PMID:22285814
- notch1.L (notch 1 receptor L homeolog): mRNA injection PMID:21276789
- zic3.S (Zic family member 3 S homeolog): morpholino injection PMID:22285814
